Organism: Homo sapiens
Source: miEAA, miRWalk GO mature

microRNAs (106):
- hsa-let-7a-5p
- hsa-let-7b-5p
- hsa-let-7e-5p
- hsa-let-7f-5p
- hsa-miR-1-3p
- hsa-miR-100-5p
- hsa-miR-103a-3p
- hsa-miR-106a-5p
- hsa-miR-106b-3p
- hsa-miR-106b-5p
- hsa-miR-10a-3p
- hsa-miR-10a-5p
- hsa-miR-10b-5p
- hsa-miR-1180-3p
- hsa-miR-1236-3p
- hsa-miR-124-3p
- hsa-miR-125b-5p
- hsa-miR-1296-5p
- hsa-miR-1301-3p
- hsa-miR-130b-3p
- hsa-miR-130b-5p
- hsa-miR-141-3p
- hsa-miR-145-5p
- hsa-miR-148b-3p
- hsa-miR-149-5p
- hsa-miR-155-5p
- hsa-miR-15b-5p
- hsa-miR-16-5p
- hsa-miR-17-3p
- hsa-miR-17-5p
- hsa-miR-181a-5p
- hsa-miR-181b-5p
- hsa-miR-183-5p
- hsa-miR-185-5p
- hsa-miR-186-5p
- hsa-miR-18a-3p
- hsa-miR-18a-5p
- hsa-miR-1913
- hsa-miR-192-5p
- hsa-miR-193a-3p
- hsa-miR-193b-3p
- hsa-miR-196a-5p
- hsa-miR-197-3p
- hsa-miR-19b-3p
- hsa-miR-21-5p
- hsa-miR-210-3p
- hsa-miR-215-5p
- hsa-miR-218-5p
- hsa-miR-22-3p
- hsa-miR-222-3p
- hsa-miR-24-3p
- hsa-miR-25-3p
- hsa-miR-26b-5p
- hsa-miR-27a-3p
- hsa-miR-27b-3p
- hsa-miR-296-3p
- hsa-miR-29c-3p
- hsa-miR-30a-3p
- hsa-miR-30a-5p
- hsa-miR-30b-3p
- hsa-miR-30c-5p
- hsa-miR-30d-5p
- hsa-miR-324-3p
- hsa-miR-324-5p
- hsa-miR-326
- hsa-miR-331-3p
- hsa-miR-335-5p
- hsa-miR-33a-5p
- hsa-miR-340-5p
- hsa-miR-342-5p
- hsa-miR-34a-5p
- hsa-miR-34b-5p
- hsa-miR-34c-5p
- hsa-miR-361-5p
- hsa-miR-374b-5p
- hsa-miR-375-3p
- hsa-miR-376a-3p
- hsa-miR-376a-5p
- hsa-miR-378a-3p
- hsa-miR-421
- hsa-miR-423-3p
- hsa-miR-423-5p
- hsa-miR-455-3p
- hsa-miR-484
- hsa-miR-505-3p
- hsa-miR-505-5p
- hsa-miR-542-5p
- hsa-miR-615-3p
- hsa-miR-652-3p
- hsa-miR-671-5p
- hsa-miR-7-5p
- hsa-miR-708-5p
- hsa-miR-744-5p
- hsa-miR-760
- hsa-miR-769-5p
- hsa-mir-877
- hsa-miR-877-3p
- hsa-miR-877-5p
- hsa-miR-92a-3p
- hsa-miR-92b-3p
- hsa-miR-93-3p
- hsa-miR-93-5p
- hsa-miR-935
- hsa-miR-98-5p
- hsa-miR-99a-5p
- hsa-miR-99b-5p

microRNA set: GO0006406 mrna export from nucleus
